Organism: Mus musculus
Source: miEAA, GO Annotations indirect mature

microRNAs (10):
mmu-let-7b-5p, mmu-miR-101a-3p, mmu-miR-1903, mmu-miR-301b-3p, mmu-miR-345-3p, mmu-miR-3470b, mmu-miR-3473c, mmu-miR-421-3p, mmu-miR-669d-5p, mmu-miR-677-5p

microRNA set: negative regulation of monocyte chemotaxis (GO:0090027)
